Organism: Mus musculus
Source: Enrichr library MGI Mammalian Phenotype 2017
Set type: genes associated with a phenotype

Genes (43):
Ambra1, Apaf1, Arhgap35, Arl13b, Atmin, Brca1, Cyp26a1, Dact1, F2r, Fgfr1, Fkbp8, Foxp4, Gpr161, Grhl2, Grhl3, Ift140, Itgb1, Itpk1, Kitl, Lmx1a, Lrp6, Map3k4, Marcksl1, Mdfi, Med31,
Mesp2, Ovol2, Pdgfra, Plxnb2, Prrx1, Ptk7, Rab23, Rapgef2, Rpl38, Sestd1, Sp8, Supt20, Suz12, Tmem132a, Tulp3, Vangl2, Wnt3a, Zic2

Set: MP:0003054 spina bifida
